Organism: Homo sapiens
Source: Rat Genome Database disease ontology annotations
Evidence codes: EXP inferred from experiment; IAGP association of genotype and phenotype

Genes annotated directly (1):
- FOLR1: EXP from CTD; IAGP from OMIM

Disease: cerebral folate receptor alpha deficiency
A vitamin metabolic disorder that has material basis in mutations in the folate receptor 1 (FOLR1) gene coding for folate receptor alpha (FRalpha), is located in the brain and is characterized by progressive movement disturbance, psychomotor decline, and epilepsy.
Identifier: DOID:0050719
Synonyms: cerebral folate deficiency; CEREBRAL FOLATE TRANSPORT DEFICIENCY; FOLR1-RELATED CONDITION; NCFTD; neurodegeneration due to cerebral folate transport deficiency
Parent terms: is a vitamin metabolic disorder; is a autosomal recessive disease; is a neuroaxonal dystrophy
